# Cellular Response to dsRNA (GO:0071359)

Organism: Homo sapiens
Source: Enrichr library GO Biological Process 2026
Set type: genes annotated to a Gene Ontology biological process
Resource: http://www.geneontology.org/

Genes (15):
IFIT1, DHX9, IFIH1, CGAS, RIOK3, OAS1, STING1, PDE12, OAS3, MAVS, MUL1, PQBP1, RIGI, IFNB1, ZCCHC3
